MP_ARTERY_STENOSIS
Mus musculus, MSigDB 2026.2.Mm, Mammalian Phenotype Ontology

abnormal constriction or narrowing of one or more arteries

Exact source: MP:0006135

Members (36):
- Sap130 (Sin3A associated protein 130)
- Il1rn (interleukin 1 receptor antagonist)
- Actn2 (actinin alpha 2)
- Apoe (apolipoprotein E)
- Abcc9 (ATP-binding cassette, sub-family C member 9)
- Gper1 (G protein-coupled estrogen receptor 1)
- Cpe (carboxypeptidase E)
- Zfpm2 (zinc finger protein, multitype 2)
- Adamtsl2 (ADAMTS-like 2)
- Krit1 (KRIT1, ankyrin repeat containing)
- Eln (elastin)
- Sdc2 (syndecan 2)
- Lox (lysyl oxidase)
- Cited2 (Cbp/p300-interacting transactivator, with Glu/Asp-rich carboxy-terminal domain, 2)
- Cntrl (centriolin)
- Dnai1 (dynein axonemal intermediate chain 1)
- Ccm2 (cerebral cavernous malformation 2)
- Rras (RAS oncogene related)
- Psen1 (presenilin 1)
- Map2k1 (mitogen-activated protein kinase kinase 1)
- Prss12 (serine protease 12 neurotrypsin (motopsin))
- Sgcd (sarcoglycan, delta (dystrophin-associated glycoprotein))
- Pcdha9 (protocadherin alpha 9)
- Adm (adrenomedullin)
- Gata5 (GATA binding protein 5)
- Efemp2 (epidermal growth factor-containing fibulin-like extracellular matrix protein 2)
- Cxcr4 (C-X-C motif chemokine receptor 4)
- Dll4 (delta like canonical Notch ligand 4)
- Col4a2 (collagen, type IV, alpha 2)
- Gata4 (GATA binding protein 4)
- Dll1 (delta like canonical Notch ligand 1)
- Hoxa13 (homeobox A13)
- Hey2 (hairy/enhancer-of-split related with YRPW motif 2)
- Xrcc5 (X-ray repair complementing 5)
- Rxra (retinoid X receptor alpha)
- Brd2 (bromodomain containing 2)
